PRDM15 (PR/SET domain 15)
Homo sapiens, ChEA3 tissue library, all tissues

Content: genes co-expressed with the factor in samples of this tissue

Co-expressed genes (300):
BICRA KLHDC4 RPL41P1 ANP32CP TRAV36DV7 RP11-158N24.1 PAX5 RP11-267M23.6 RP11-501C14.9 CD22 RP11-488C13.1 ATF4P1 ATF4P2 IRAG2 RP11-390F4.2 SZT2 SPMIP11 KLHL6 SLIRP-OT1 FCRLA ELL3 BCAS4 NUGGC EHMT1 AC010677.5
POLR2J3 TCL1B HOMEZ ANKLE2 PASK RP11-331N16.1 PRSS40A POU2AF1 RP11-151H2.3 TMSB4XP8 RBM15 URB1 CD19 METTL22 E2F5 POLE DTX1 NOA1 RP11-219G10.1 AP4S1 CTC-458A3.1 WDR62 CTD-2090I13.3 AP1M1 ADAM32
BCL2 REL BACH2 RPL36AP51 CCR4 CNR2 RP3-399J4.2 ACSF3 CYP46A1 BCL7A ZNF37A IKZF3 CC2D1B AC007283.4 LST1 ZNF445 DDX11 MEF2B ORAI2 CIITA HELB SERPINA9 CYB5R5 RP11-170M17.2 WTIP
RPL7AP3 RPS6KA5 BLK WDPCP NPFFR1 CEP192 XXBAC-BCX105G6.12 JRK RP11-10O17.1 CA5A ZNF101 ZNF233 XRCC2 RPTOR FAM111B AKR7A2P1 RTN4R CCDC125 NUP210 CD79B RASGRP3 TMEM131L CDK13 FBXO15 WHAMM
KRIT1 ARHGAP11B SLC35E3 NUTM2G MAP4K1 RUBCNL IL21R WDR90 AICDA KYNU SFI1 CNKSR3 RP11-484L7.2 P2RX5 RP11-34P1.4 MPV17L SNX29P2 ATXN2 MYO19 USP6NL STAG3L5P CCDC88C C15orf40 CHD2 RAD51D
WASH5P AGO3 ZNF566 PEX26 SLX4 BEAN1 OPA3 HERC2P4 BRD9 FAM47E CLN5 TMEM213 NOL9 RPAP2 RREB1 CSTPP1 SEPTIN6 ACOT11 ZNF471 AC093642.5 HLA-DQA1 SPDYE16 ZNF70 MKI67 MGA
TYRO3P INO80C SRCAP PVRIG ZNF814 TICRR MOCOS TSC22D2 SLC14A2 CDKL5 NIBAN3 TONSL RPL5P28 TMEM212 KDM2B SCAND2P PRR11 PLEKHA2 HEMK1 EML6 ATXN3 CCDC57 BRD2 LRIG2 ABHD1
AC055733.1 ZNF736P9Y BLOC1S6 ARID1A GCSAM MAPKAPK5 RBM28 SNX29 RP11-749H20.3 FRK SCLY FAM241A PLEKHM1P1 AACS PROSER3 IFNLR1 RPL31P7 BTF3P10 FCRL5 RPL39P34 IKBKB TMEM182 C2CD3 AC092610.12 CD79A
TRAPPC3L PRRC2C RP11-159H3.1 INCENP RPS4XP5 RP11-173A6.2 PCSK7 C2orf81 TMEM192 RP11-574M7.1 TEP1 RP11-455G16.1 GATD1 ZNF549 MYC HAUS8 RP11-123C5.5 RP11-216M21.1 KMT2A SLC7A6 DNHD1 NXNL2 RP11-504P24.3 CSPG4P12 AC008072.1
HCAR1 SPRING1 TBC1D27P ZNF670-ZNF695 MRO TIGD1 SHISA9 INTU EPPIN FOXL2NB NOX5 KCNC4 RPL32P3 NAA60 TCEANC2 TFAP4 ERVW-1 AC110926.4 CCDC69 SLC60A2 RPS7P14 PCNT RP11-266L9.4 PPARGC1B COX18
ZNF793 ANKRD36BP2 ATF4 CHST12 ASB4 EFCAB6 ZNF705G RPL5P6 GSTZ1 ASB3 TOGARAM2 SMAD2 DPY19L2P2 PIK3C2B DDHD1 RPL5P11 CARMIL2 GRAPL TLE3 ZC3H11D STX8 SMG1 FKBP15 EDRF1 ZNF431
RP5-1000K24.2 ZBTB25 PUS1 RPS20P35 RP11-586E1.1 ABC7-481722F1.1 FCRL4 CPSF7 MICAL3 TSLIG3C CFLAR ZBTB8B APOL4 POGZ HIVEP1 GSTO2 AP003068.18 WDR76 WDR4 C4BPB CHAF1B PPRC1 AC008914.1 E2F2 RP11-124L9.2
